Organism: Rattus norvegicus
Source: Rat Genome Database disease ontology annotations
Evidence codes: ISO sequence orthology

Genes annotated directly (1):
- Cnp (2',3'-cyclic nucleotide 3' phosphodiesterase): ISO PMID:22473874

Disease: Catatonic Schizophrenia
A type of schizophrenia characterized by abnormality of motor behavior which may involve particular forms of stupor, rigidity, excitement or inappropriate posture.
Identifier: DOID:9004807
Synonyms: Catatonic Schizophrenias; periodic catatonia
Parent terms: is a schizophrenia
